# PMC10530385__F1

Organism: Homo sapiens
Source: Harmonizome dataset PFOCR Pathway Figure Associations 2024
Set type: pathway
Association: protein-pathway associations extracted from figures in published literature
Measurement: association by literature curation

Tet1 regulates pathways responding to PM2.5-induced oxidative stress (Pathway Figure Optical Character Recognition, )

Genes (16):
- AHR (aryl hydrocarbon receptor)
- AREG (amphiregulin)
- ARNT (aryl hydrocarbon receptor nuclear translocator)
- CYP1A1 (cytochrome P450 family 1 subfamily A member 1)
- DNAJB9 (DnaJ heat shock protein family (Hsp40) member B9)
- EGFR (epidermal growth factor receptor)
- HIF1A (hypoxia inducible factor 1 subunit alpha)
- HMOX1 (heme oxygenase 1)
- HSPA8 (heat shock protein family A (Hsp70) member 8)
- IL1B (interleukin 1 beta)
- IL33 (interleukin 33)
- KEAP1 (kelch like ECH associated protein 1)
- NQO1 (NAD(P)H quinone dehydrogenase 1)
- TGFA (transforming growth factor alpha)
- TRAF2 (TNF receptor associated factor 2)
- XBP1 (X-box binding protein 1)

Study: PMC10530385
Link: https://pfocr.wikipathways.org/figures/PMC10530385__F1.html
